# A0A126GW21 (part 1 of 3)

Organism: Homo sapiens
Source: GTRD 20.06
Method: at least one ChIP-seq meta-cluster of the factor in the promoter, -1000 to +100 bp from the transcription start site

Bound genes (8352):
A2ML1, AAAS, AACS, AADAT, AAGAB, AAMDC, AANAT, AAR2, AARS1, AARS2, AARSD1, AASDH, AASDHPPT, AATF, ABAT, ABCA15P, ABCA17P, ABCA3, ABCA7, ABCB10, ABCB8, ABCB9, ABCC10, ABCC3, ABCC4,
ABCD1, ABCD3, ABCD4, ABCF1, ABCF2, ABCF3, ABHD11, ABHD12, ABHD13, ABHD14A, ABHD14A-ACY1, ABHD14B, ABHD17A, ABHD18, ABHD2, ABHD3, ABHD6, ABITRAM, ABLIM1, ABLIM2, ABR, AC000035.1, AC002310.2, AC002470.1, AC004241.4,
AC004263.1, AC004771.4, AC004803.1, AC004825.2, AC004895.1, AC004908.2, AC005008.2, AC005332.4, AC005609.5, AC005696.1, AC005746.2, AC005759.1, AC005786.2, AC006026.3, AC006115.1, AC006483.2, AC006504.7, AC007029.1, AC007527.1, AC007663.3, AC007834.1, AC007881.3, AC008406.3, AC008438.2, AC008443.4,
AC008494.3, AC008572.1, AC008608.2, AC008655.1, AC008655.2, AC008734.2, AC008735.2, AC008738.1, AC008750.5, AC008758.2, AC008764.6, AC008897.2, AC009097.4, AC009126.1, AC009133.4, AC009309.1, AC009320.1, AC009403.2, AC009509.2, AC009812.1, AC009961.1, AC010198.1, AC010319.3, AC010319.5, AC010327.5,
AC010336.3, AC010487.3, AC010504.1, AC010654.1, AC010761.5, AC010907.2, AC010997.3, AC011374.1, AC011445.2, AC011481.1, AC011498.1, AC011815.1, AC012306.2, AC012313.9, AC012358.3, AC012508.2, AC012531.1, AC012615.1, AC013565.3, AC015726.2, AC015795.1, AC015813.4, AC015871.4, AC016773.1, AC017002.1,
AC017083.1, AC017083.2, AC018558.1, AC018558.2, AC018761.2, AC018926.2, AC019131.1, AC019197.1, AC020765.2, AC020910.5, AC020922.4, AC020978.5, AC021016.3, AC022007.1, AC022098.2, AC022154.1, AC022511.1, AC022726.1, AC023509.3, AC023813.1, AC024267.6, AC024575.1, AC025580.3, AC025766.1, AC026191.1,
AC026202.2, AC027031.2, AC027644.3, AC034102.3, AC040904.1, AC051619.6, AC053503.5, AC062015.1, AC064807.3, AC064836.3, AC067930.1, AC068205.2, AC068418.1, AC068724.1, AC068790.6, AC068831.6, AC068987.2, AC069185.1, AC069213.1, AC073263.2, AC073314.1, AC073316.1, AC073508.3, AC073896.4, AC074032.1,
AC078802.1, AC078929.1, AC079305.1, AC079305.3, AC079313.2, AC079447.1, AC080013.5, AC083880.1, AC084018.1, AC084018.2, AC087239.1, AC087289.2, AC087392.5, AC090607.5, AC090826.2, AC091045.1, AC091271.1, AC091820.2, AC091965.1, AC092117.1, AC092119.2, AC092634.4, AC092720.1, AC092944.1, AC093152.1,
AC093503.1, AC093512.1, AC093620.1, AC093702.1, AC093904.1, AC096649.1, AC098934.4, AC099343.2, AC099508.1, AC100778.3, AC100835.1, AC103591.3, AC103724.3, AC103808.3, AC103952.1, AC104123.1, AC104564.3, AC106028.2, AC106874.1, AC110769.2, AC113361.1, AC113391.2, AC114488.3, AC114730.1, AC114803.1,
AC114956.1, AC114956.3, AC115618.1, AC116036.2, AC117386.1, AC117394.2, AC117944.1, AC118553.1, AC118754.2, AC118755.2, AC120024.1, AC121761.2, AC123912.1, AC125494.1, AC125603.1, AC126118.1, AC127002.2, AC130343.2, AC131235.3, AC133919.1, AC134043.2, AC134682.1, AC134772.1, AC135050.5, AC138207.4,
AC139530.1, AC142472.1, AC145207.2, AC145285.2, AC145285.3, AC145285.6, AC147067.1, AC231533.1, AC233992.3, AC239800.2, AC242426.2, AC242426.3, AC243571.2, AC243585.2, AC243829.1, AC244453.2, AC245014.1, AC245052.1, AC245140.2, AC246785.3, AC254629.1, ACAA2, ACACB, ACAD11, ACAD9,
ACADS, ACADSB, ACADVL, ACAP1, ACAP2, ACAT1, ACBD3, ACBD4, ACBD7, ACD, ACER2, ACLY, ACO1, ACOT11, ACOT13, ACOT7, ACOX2, ACOX3, ACP2, ACSF2, ACSF3, ACSL3, ACSL4, ACSS2, ACTB,
ACTG1P25, ACTN1, ACTN1-DT, ACTN3, ACTR10, ACTR1B, ACTR2, ACTR3, ACTR6, ACTR8, ACVR1, ACVR1B, ACVR2A, ACVRL1, ACY1, ACYP1, ACYP2, ADAM15, ADAM19, ADAM22, ADAM23, ADAM32, ADAMTS17, ADAMTS6, ADAMTS7,
ADAMTS7P4, ADAMTSL3, ADAMTSL4, ADAP1, ADAP2, ADAR, ADARB1, ADAT1, ADAT2, ADCK2, ADCK5, ADD1, ADD3, ADGRA2, ADGRE5, ADGRF3, ADGRL1, ADGRL2, ADGRL3, ADH5, ADHFE1, ADIPOR1, ADK, ADNP, ADNP2,
ADO, ADORA2A, ADORA2B, ADPRM, ADPRS, ADRA1A, ADRA1D, ADRM1, ADSL, ADSS2, AEBP2, AEN, AF111167.1, AF129075.2, AFF1, AFF4, AFF4-DT, AFG1L, AFG2B, AFG3L2, AFMID, AFTPH, AGA, AGAP1, AGAP2,
AGAP3, AGBL4-AS1, AGBL5, AGBL5-AS1, AGK, AGK-DT, AGO1, AGO2, AGO3, AGPS, AGPS-DT, AHCY, AHCYL1, AHI1, AHI1-DT, AHNAK, AHNAK2, AHSA1, AHSA2P, AIFM1, AIG1, AIMP1, AIP, AJUBA, AK2,
AK4, AKAP1, AKAP1-DT, AKAP10, AKAP8, AKAP8L, AKIP1, AKIRIN1, AKIRIN2, AKR1B1, AKR1D1, AKT1S1, AKT2, AKT3, AL008718.2, AL009181.1, AL020997.2, AL022328.1, AL023806.1, AL023881.1, AL031665.2, AL034428.1, AL035701.1, AL049597.2, AL109811.4,
AL109945.1, AL132642.1, AL133346.1, AL135905.1, AL136131.3, AL136301.1, AL137060.3, AL137798.1, AL137856.1, AL138762.1, AL138831.2, AL139035.1, AL139286.2, AL139384.2, AL139412.1, AL157813.1, AL157888.1, AL158207.2, AL160004.1, AL160313.1, AL161756.1, AL161772.1, AL161785.3, AL161937.1, AL162171.1,
AL162231.2, AL162311.3, AL162386.2, AL162591.2, AL162595.2, AL353708.1, AL353771.1, AL354892.1, AL354919.2, AL355001.2, AL355490.2, AL356441.1, AL356488.2, AL356859.1, AL358790.1, AL358933.1, AL359182.1, AL359397.1, AL359710.1, AL359878.1, AL365295.1, AL365436.2, AL390860.1, AL391069.3, AL392046.1,
AL392172.1, AL449266.1, AL449423.1, AL450344.3, AL512598.1, AL512625.2, AL513211.1, AL513314.1, AL513320.1, AL590714.1, AL590787.1, AL592071.1, AL592494.2, AL596094.1, AL627171.1, AL645608.1, AL645608.8, AL645939.4, AL645941.1, AL663074.1, AL672277.1, AL691403.2, AL731577.2, AL732314.6, ALAD,
ALAS1, ALCAM, ALDH1L2, ALDH3A1, ALDH3B2, ALDH4A1, ALDH7A1, ALDOA, ALG1, ALG10, ALG10B, ALG11, ALG12, ALG13, ALG1L9P, ALG2, ALG3, ALG5, ALG8, ALKBH2, ALKBH3, ALOX12B, ALOXE3, ALPL, ALS2,
ALYREF, AMBRA1, AMD1, AMDHD2, AMFR, AMIGO1, AMMECR1L, AMN1, AMN1-AS1, AMOTL1, AMOTL2, AMPD2, AMPD3, AMZ2P1, ANAPC11, ANAPC15, ANAPC16, ANAPC2, ANAPC4, ANAPC5, ANAPC7, ANGEL1, ANGEL2, ANGPTL4, ANK2,
ANKAR, ANKLE2, ANKMY2, ANKRA2, ANKRD1, ANKRD11, ANKRD12, ANKRD13A, ANKRD13C, ANKRD13C-DT, ANKRD13D, ANKRD17, ANKRD20A18P, ANKRD20A5P, ANKRD23, ANKRD24, ANKRD27, ANKRD28, ANKRD31, ANKRD33B, ANKRD34B, ANKRD36, ANKRD36B, ANKRD37, ANKRD39,
ANKRD40, ANKRD44, ANKRD46, ANKRD54, ANKRD6, ANKRD63, ANKS6, ANLN, ANO3, ANO6, ANO8, ANP32A, ANP32B, ANP32E, ANTKMT, ANTXR1, ANTXR2, ANXA2, ANXA2R, ANXA5, AOC2, AOPEP, AP000350.5, AP000547.3, AP000640.1,
AP000769.2, AP000892.1, AP000936.1, AP001062.2, AP001107.3, AP001107.5, AP001160.3, AP001172.2, AP001178.1, AP001267.1, AP001269.4, AP001363.2, AP001432.1, AP001437.1, AP001619.1, AP002433.1, AP003031.1, AP003119.3, AP003419.3, AP004609.3, AP005329.3, AP005432.2, AP006287.2, AP006621.4, AP1B1,
AP1G1, AP1M1, AP1S1, AP2B1, AP2M1, AP2S1, AP3B1, AP3B2, AP3M1, AP3M2, AP3S1, AP3S2, AP4B1, AP4M1, AP4S1, AP5B1, AP5M1, AP5S1, APAF1, APBA1, APBA3, APBB1, APBB2, APBB3, APC,
APC2, APEH, APH1A, APH1B, API5, APLP1, APLP2, APMAP, APOBEC3F, APOBEC3G, APOL2, APOLD1, APOM, APOO, APOOL, APPL1, APTX, AQP6, AQR, ARAF, ARAP1, ARB2A, ARF1, ARF4, ARFGAP1,
ARFGAP3, ARFGEF1, ARFGEF1-DT, ARFIP2, ARFRP1, ARHGAP1, ARHGAP11A, ARHGAP11B-DT, ARHGAP17, ARHGAP20, ARHGAP22, ARHGAP27, ARHGAP4, ARHGAP42, ARHGAP44, ARHGEF1, ARHGEF11, ARHGEF12, ARHGEF16, ARHGEF17, ARHGEF19, ARHGEF2, ARHGEF2-AS2, ARHGEF26-AS1, ARHGEF3,
ARHGEF37, ARHGEF39, ARHGEF6, ARID1A, ARID1B, ARID2, ARID3A, ARID3B, ARID4A, ARID4B, ARID5B, ARIH1, ARK2N, ARL1, ARL13B, ARL14EP, ARL16, ARL2, ARL2-SNX15, ARL2BP, ARL3, ARL4A, ARL4D, ARL5A, ARL5B,
ARL6IP1, ARL6IP4, ARL6IP5, ARL6IP6, ARL8B, ARMC1, ARMC10, ARMC2, ARMC7, ARMC8, ARMCX4, ARMCX5, ARMCX5-GPRASP2, ARMH3, ARMH4, ARPC2, ARPC3, ARPC4, ARPC4-TTLL3, ARPC5L, ARPIN, ARPIN-AP3S2, ARRB1, ARRB2, ARRDC1,
ARRDC2, ARRDC3, ARRDC3-AS1, ARSD, ARSG, ARV1, ARX, ASAH2B, ASAP1, ASAP2, ASB1, ASB6, ASCC1, ASCC3, ASF1A, ASH2L, ASNS, ASNSD1, ASPHD1, ASPHD2, ASPNAT, ASPSCR1, ASTN2, ASXL1, ATAD1,
ATAD2, ATAD2B, ATAD3A, ATAD5, ATAT1, ATF1, ATF2, ATF3, ATF4, ATF5, ATF6, ATF7, ATF7-NPFF, ATF7IP, ATF7IP2, ATG101, ATG12, ATG13, ATG14, ATG16L1, ATG16L2, ATG4B, ATG5, ATG7, ATIC,
ATL2, ATL3, ATM, ATMIN, ATN1, ATOH8, ATOSA, ATOSB, ATP10D, ATP11A, ATP11B, ATP13A1, ATP13A2, ATP13A3, ATP13A4, ATP1A1, ATP1A1-AS1, ATP1B3, ATP23, ATP2A1, ATP2A1-AS1, ATP2A3, ATP2C1, ATP5F1A, ATP5IF1,
ATP5MC1, ATP5MC2, ATP5ME, ATP5MF, ATP5MF-PTCD1, ATP5MG, ATP5MJ, ATP5MK, ATP5PB, ATP5PF, ATP6V0A1, ATP6V0A2, ATP6V0B, ATP6V0C, ATP6V0CP3, ATP6V0D1, ATP6V0D1-DT, ATP6V0E2, ATP6V0E2-AS1, ATP6V1A, ATP6V1B1-AS1, ATP6V1B2, ATP6V1D, ATP6V1E2, ATP7B,
ATP8B1-AS1, ATPAF1, ATPAF2, ATRN, ATXN1L, ATXN2, ATXN2-AS, ATXN2L, ATXN7L2, ATXN7L3B, AUP1, AURKA, AURKAIP1, AVL9, AVPI1, AXDND1, AXIN2, AXL, AZIN1, AZIN2, B3GALT9, B3GAT3, B3GLCT, B3GNT2, B4GALNT1,
B4GALT1, B4GALT2, B4GALT3, B4GALT4, B4GALT7, B9D1, BABAM1, BABAM2, BACC1, BAD, BAG1, BAG6, BAHCC1, BAIAP2, BAIAP2-DT, BAIAP2L1, BAK1, BANF1, BAP1, BASP1, BAX, BAZ1A, BAZ2A, BAZ2B, BBC3,
BBIP1, BBLN, BBOF1, BBS1, BBS10, BBS4, BBS5, BBX, BCAP29, BCAP31, BCAR3, BCAS3, BCAT2, BCDIN3D, BCDIN3D-AS1, BCKDHB, BCKDK, BCL10, BCL11B, BCL2L1, BCL2L11, BCL2L12, BCL3, BCL6, BCL6B,
BCL7B, BCL7C, BCL9, BCL9L, BCO2, BCOR, BCORL1, BCRP2, BCYRN1, BEAN1, BECN1, BEND3, BEND6, BET1L, BEX3, BFSP1, BHLHE40, BHLHE40-AS1, BICDL1, BICRA, BICRAL, BIK, BIN1, BIN3, BIRC5,
BIRC6, BIVM, BKGD, BLACAT1, BLOC1S1, BLOC1S3, BLOC1S5, BLOC1S5-TXNDC5, BLOC1S6, BLTP1, BLTP2, BLZF1, BMI1, BMP1, BMP2, BMPR1A, BMPR1B, BMPR2, BMS1P4, BMS1P4-AGAP5, BNC2, BNIP1, BOD1L1, BOLA1, BOLA3,
BOLA3-DT, BORA, BORCS7, BORCS8, BPHL, BPNT1, BPNT2, BPTF, BRAT1, BRCA1, BRCA2, BRD1, BRD10, BRD2, BRD3OS, BRD9, BRF1, BRF2, BRK1, BRME1, BRSK2, BRWD1, BSCL2, BSDC1, BTAF1,
BTBD1, BTBD18, BTBD3, BTBD7, BTD, BTF3, BTF3L4, BTK, BTN2A1, BTN2A3P, BTNL12P, BTRC, BUB3, BUD13, BUD13-DT, BUD23, BX323046.1, BYSL, BZW1, BZW1-AS1, BZW2, C10orf143, C10orf88, C11orf24, C11orf58,
C11orf68, C11orf71, C12orf43, C12orf60, C12orf75, C12orf76, C14orf93, C15orf40, C16orf46, C16orf86, C16orf95, C16orf95-DT, C17orf113, C17orf114, C17orf75, C18orf32, C19orf12, C19orf33, C19orf44, C19orf47, C19orf48P, C19orf81, C1D, C1GALT1C1, C1orf105,
C1orf174, C1orf21, C1orf21-DT, C1orf220, C1orf50, C1orf52, C1orf74, C1QBP, C1QL4, C2, C21orf58, C21orf91, C2CD2L, C2CD3, C2orf15, C2orf42, C2orf69, C4orf33, C4orf36, C5orf24, C5orf34, C6orf118, C6orf120, C6orf52, C6orf62,
C6orf89, C7orf25, C8G, C8orf33, C8orf34, C8orf82, C9orf163, C9orf43, C9orf72, C9orf85, CA12, CA13, CA5BP1, CABCOCO1, CABIN1, CABLES2, CABYR, CACHD1, CACNA1G, CACNA1H, CACNA2D4, CACNB1, CACNB3, CACTIN, CACUL1,
CACYBP, CAD, CADM2, CAGE1, CALB2, CALCB, CALCOCO1, CALCR, CALD1, CALHM2, CALM1, CALM3, CALR, CALR3, CAMK2D, CAMSAP3, CAMTA1, CAND1, CAND2, CANX, CAP1, CAPN14, CAPN15, CAPRIN1, CAPRIN2,
CAPS2, CAPZA1, CARD19, CARM1, CARMIL1, CARMIL2, CARNMT1, CARS2, CASC11, CASC2, CASD1, CASP2, CASP3, CASP7, CASP9, CAST, CASTOR1, CASZ1, CAT, CATSPERG, CAV1, CAV2, CAV2-DT, CAVIN1, CBFA2T2,
CBL, CBLL1, CBLN3, CBR4, CBX1, CBX2, CBX3, CBX3P2, CBX4, CBX5, CBX6, CC2D1A, CCAR1, CCDC102B, CCDC106, CCDC107, CCDC117, CCDC12, CCDC121, CCDC124, CCDC125, CCDC126, CCDC127, CCDC13, CCDC134,
CCDC138, CCDC14, CCDC142, CCDC144CP, CCDC146, CCDC15, CCDC157, CCDC159, CCDC167, CCDC169, CCDC169-SOHLH2, CCDC184, CCDC191, CCDC192, CCDC196, CCDC25, CCDC3, CCDC42, CCDC47, CCDC51, CCDC57, CCDC61, CCDC63, CCDC69, CCDC7,
CCDC74B, CCDC77, CCDC83, CCDC85A, CCDC85C, CCDC86, CCDC88A, CCDC88B, CCDC9, CCDC90B, CCDC92, CCDC92B, CCDC97, CCDC9B, CCHCR1, CCN1, CCNA1, CCNC, CCND1, CCND3, CCNDBP1, CCNE2, CCNG2, CCNH, CCNK,
CCNL1, CCNT1, CCNY, CCNYL2, CCPG1, CCS, CCSAP, CCT2, CCT6A, CCT6P1, CCT7, CCT8, CCZ1B, CCZ1P1, CD164, CD274, CD55, CD59, CD63, CD63-AS1, CD82, CD99, CD99L2, CD99P1, CDADC1,
CDC14B, CDC16, CDC25B, CDC25C, CDC27, CDC34, CDC42, CDC42BPB, CDC42BPG, CDC42EP3, CDC42SE1, CDC50A, CDC7, CDC73, CDCA2, CDCA3, CDCA4, CDCA5, CDH13-AS2, CDH24, CDIP1, CDIPT, CDIPTOSP, CDK1, CDK10,
CDK11A, CDK12, CDK16, CDK17, CDK19, CDK2AP1, CDK2AP2, CDK5RAP1, CDK5RAP2, CDK5RAP3, CDK6, CDK7, CDK8, CDKL1, CDKN1A, CDKN1B, CDKN2A, CDKN2AIP, CDKN2B, CDKN2B-AS1, CDKN2C, CDKN2D, CDON, CDPF1, CDR2,
CDR2-DT, CDRT15P3, CDS2, CDYL, CDYL-AS1, CEACAM21, CEACAM7, CEBPA, CEBPA-DT, CEBPD, CEBPZ, CECR2, CELF1, CELF2, CELF4, CELSR1, CEMIP2, CEMP1, CENATAC, CENPA, CENPI, CENPN, CENPP, CENPS, CENPS-CORT,
CENPT, CENPU, CENPV, CENPW, CEP112, CEP120, CEP128, CEP135, CEP15, CEP164, CEP170, CEP19, CEP192, CEP350, CEP43, CEP68, CEP70, CEP76, CEP78, CEP83, CEP83-DT, CEP89, CEPT1, CERS5, CERS6,
CERT1, CES2, CES3, CFAP20, CFAP206, CFAP20DC, CFAP210, CFAP221, CFAP276, CFAP36, CFAP410, CFAP418-AS1, CFAP54, CFAP69, CFAP73, CFAP74, CFAP90, CFAP96, CFAP97, CFDP1, CFL1P1, CFL2, CFLAR, CFLAR-AS1, CGB1,
CHAC2, CHAMP1, CHCHD1, CHCHD2, CHCHD4, CHCT1, CHD1, CHD1L, CHD2, CHD4, CHD5, CHD7, CHD8, CHD9, CHD9NB, CHEK1, CHFR, CHIC2, CHID1, CHIT1, CHKA, CHKB, CHKB-DT, CHMP1B, CHMP2A,
CHMP4A, CHMP4B, CHMP5, CHMP6, CHPF2, CHRNA10, CHRNA3, CHST8, CHSY1, CHTOP, CHUK, CIAO1, CIAO2B, CIB1, CIB2, CIB4, CIBAR1, CIBAR1-DT, CIC, CIDEB, CIDECP1, CIMIP5, CIMIP6, CINP, CIPC,
CIRBP, CISD1, CISD2, CISD3, CISH, CIT, CITED1, CITED2, CIZ1, CKAP2L, CKAP5, CKMT2-AS1, CLASP1, CLBA1, CLCC1, CLCF1, CLCN2, CLCN3, CLCN7, CLDN12, CLDN6, CLEC16A, CLEC4OP, CLGN, CLHC1,
CLIC4, CLINT1, CLIP1, CLIP2, CLK1, CLK2, CLK3, CLN5, CLN6, CLN8, CLN8-AS1, CLP1, CLPB, CLPTM1, CLPTM1L, CLPX, CLSPN, CLSTN1, CLTC, CLU, CLUH, CLYBL, CMAS, CMBL, CMC1,
CMC2, CMIP, CMKLR2, CMTM3, CMTM4, CMTR1, CNBD2, CNEP1R1, CNGA1, CNGA4, CNIH1, CNIH2, CNKSR3, CNN3, CNNM4, CNOT10, CNOT11, CNOT12, CNOT4, CNOT6, CNOT8, CNP, CNPPD1, CNPY1, CNPY2,
CNPY4, CNST, CNTNAP2, CNTRL, CNTROB, COA4, COA5, COA6, COA6-AS1, COBLL1, COG1, COG2, COG3, COG4, COIL, COL11A1, COL13A1, COL1A1, COL27A1, COL6A1, COLEC11, COMMD2, COMMD4, COMMD5, COMMD7,
COMMD8, COMMD9, COMT, COMTD1, COP1, COPB1, COPS2, COPS4, COPS5, COPS6, COPS7A, COPS7B, COPS9, COQ4, COQ5, COQ7, COQ7-DT, COQ8A, COQ8B, CORO1C, CORO2A, CORO2B, COSMOC, COX10, COX10-DT,
COX14, COX15, COX16, COX19, COX20, COX6B1, COX7A2, COX7A2L, COX8A, COXFA4, COXFA4L3, CPD, CPE, CPEB1, CPEB1-AS1, CPEB2, CPEB2-DT, CPEB3, CPEB4, CPLANE2, CPNE5, CPNE8, CPOX, CPPED1, CPSF1,
CPSF2, CPSF3, CPT1B, CRACD, CRADD, CRAMP1, CRB1, CRBN, CRCP, CREB3, CREB3L1, CREB3L2, CREB3L4, CREBBP, CREBL2, CREG2, CRELD1, CRELD2, CREM, CRIP2, CRKL, CRLF3, CRLS1, CROCCP2, CROT,
CRTAP, CRTC1, CRTC3, CRY1, CRY2, CRYAB, CRYBB2P1, CRYBG1, CRYL1, CRYZ, CRYZL2P, CRYZL2P-SEC16B, CS, CSGALNACT2, CSGALNACT2-DT, CSK, CSKMT, CSMD3, CSNK1A1, CSNK1E, CSNK1G1, CSNK1G2, CSNK1G3, CSNK2A2, CSNK2B,
CSPG4, CSPG5, CSPP1, CSRNP1, CSTF1, CSTF2, CSTPP1, CT62, CT69, CTBP2, CTDNEP1, CTDSP1, CTDSP2, CTH, CTNNA1, CTNNA1-AS1, CTNNA2, CTNNB1, CTNNBIP1, CTNND1, CTNND2, CTPS1, CTSA, CTSB, CTSC,
CTSL, CTSV, CTTN, CTTNBP2NL, CTU1, CTU2, CUEDC1, CUEDC2, CUL1, CUL4B, CUL7, CUL9, CUTA, CUTC, CUX1, CWC15, CWC27, CWF19L1, CXADR, CXCL16, CXXC5, CYB561A3, CYB561D1, CYB5B, CYB5D1,
CYB5D2, CYB5R3, CYB5R4, CYBC1, CYBRD1, CYLD, CYP1A1, CYP1B1, CYP1B1-AS1, CYP2E1, CYP2R1, CYP39A1, CYP4F3, CYRIB, CYTH2, CYTOR, CZIB, CZIB-DT, DAB1, DAB2IP, DACH1, DAG1, DAGLB, DANCR, DAND5,
DANT2, DAP, DAP3, DAPK2, DAPK3, DARS1, DAZAP1, DBF4B, DBIL5P, DBN1, DBNDD2, DBP, DBR1, DCAF11, DCAF12, DCAF4, DCAF5, DCAF6, DCAKD, DCBLD1, DCK, DCLRE1A, DCLRE1B, DCLRE1C, DCP1A,
DCPH1, DCTD, DCTN5, DCTN6, DCTN6-DT, DCTPP1, DCUN1D1, DCUN1D2, DCUN1D4, DCXR, DCXR-DT, DDB2, DDHD2, DDI2, DDIAS, DDIT3, DDIT4, DDOST, DDX1, DDX11, DDX11-AS1, DDX11L10, DDX11L17, DDX11L5, DDX18,
DDX19B, DDX23, DDX24, DDX39B, DDX39B-AS1, DDX3X, DDX41, DDX42, DDX46, DDX47, DDX52, DDX55, DDX56, DDX59, DDX6, DDX60, DEAF1, DECR1, DEDD, DEF8, DEK, DELE1, DENND1A, DENND2B, DENND3,
DENND3-AS1, DENND4B, DENND4C, DENND5A, DENND5B, DENND5B-AS1, DENND6A, DENND6A-DT, DENR, DEPDC1, DEPDC1B, DEPDC4, DEPDC5, DEPDC7, DEPTOR, DERA, DERL1, DERL2, DESI2, DEXI, DGAT1, DGAT2, DGAT2-DT, DGCR6L, DGCR8,
DGKQ, DGKZ, DGLUCY, DGUOK, DHDDS, DHFR2, DHRS11, DHRS13, DHRS4, DHRS4-AS1, DHX16, DHX29, DHX30, DHX33, DHX38, DHX40, DHX57, DHX58, DHX8, DIABLO, DIAPH1, DIAPH1-AS1, DIAPH3, DIDO1, DIP2B,
DIPK1A, DIS3, DISP3, DIXDC1, DKC1, DKKL1, DLAT, DLEU2, DLG1, DLG1-AS1, DLG2, DLG3, DLG4, DLG5, DLGAP1-AS6, DLGAP3, DLGAP4, DLGAP4-AS1, DMAC2, DMAC2L, DMAP1, DMC1, DMGDH, DMKN, DMTN,
DMWD, DNA2, DNAAF1, DNAAF10, DNAAF11, DNAAF3, DNAAF4, DNAAF4-CCPG1, DNAAF9, DNAH2, DNAI4, DNAI7, DNAJA1, DNAJA2, DNAJA2-DT, DNAJA3, DNAJB1, DNAJB11, DNAJB12, DNAJB14, DNAJB2, DNAJB4, DNAJB5, DNAJB5-DT, DNAJC10,
DNAJC11, DNAJC13, DNAJC14, DNAJC18, DNAJC19, DNAJC2, DNAJC25, DNAJC25-GNG10, DNAJC27, DNAJC27-AS1, DNAJC30, DNAJC6, DNAJC7, DNAL1, DNAL4, DNASE2, DNM1, DNM1P46, DNM3, DNMBP, DNMT1, DNMT3A, DNMT3B, DNPEP, DNPEP-AS1,
DNPH1, DNTTIP2, DOC2A, DOCK1, DOCK11, DOCK5, DOCK6, DOCK8, DOCK9, DOHH, DOK1, DOK4, DOK6, DPAGT1, DPCD, DPF1, DPF2, DPH1, DPH6, DPH6-DT, DPH7, DPP10, DPP10-AS1, DPP9, DPY19L2,
DPY19L2P1, DPY19L4, DPY30, DPYSL2, DPYSL3, DPYSL5, DR1, DRAM2, DRAP1, DRC10, DRC4, DRC8, DRC9, DRG1, DRG2, DSCC1, DSN1, DST, DSTN, DSTYK, DTD1, DTD2, DTL, DTWD1, DTWD2,
DTX3, DUBR, DUS1L, DUSP10, DUSP11, DUSP14, DUSP16, DUSP22, DUSP23, DUSP3, DUSP6, DUSP7, DUT, DUT-AS1, DVL3, DXO, DYM, DYNC1LI1, DYNC2H1, DYNC2LI1, DYNLL1, DYNLL2, DYNLL2-DT, DYNLRB2, DYNLT1,
DYNLT2, DYNLT2B, DYNLT3, DYRK1A, DYRK1B, DYRK2, DYRK3, DYRK3-AS1, DYRK4, E2F3, E2F4, E2F5, E2F6, E2F8, E4F1, EAF2, EAPP, EARS2, ECD, ECE1, ECE2, ECHDC1, ECHDC2, ECHS1, ECI1,
ECI2, ECI2-DT, ECPAS, ECT2, EDC4, EDEM1, EDF1, EED, EEF1A1, EEF1A1P23, EEF1A1P45, EEF1A2, EEF1AKMT3, EEF1B2, EEF1D, EEF1G, EEF2K, EEFSEC, EEIG1, EEIG2, EEPD1, EFCAB11, EFCAB14, EFCAB6, EFCAB6-DT,
EFCAB7, EFHB, EFHC1, EFL1, EFNA3, EFNA4, EFNA4-EFNA3, EFNB3, EFTUD2, EGFR, EGLN2, EGR1, EGR4, EHBP1, EHD1, EHD2, EHD3, EHD4, EHHADH, EHMT1, EHMT2, EID1, EIF1, EIF1AD, EIF1B,
EIF2A, EIF2AK1, EIF2AK4, EIF2B3, EIF2B5, EIF2D, EIF2S1, EIF2S3, EIF3B, EIF3D, EIF3E, EIF3F, EIF3G, EIF3H, EIF3I, EIF3J, EIF3J-DT, EIF3L, EIF4A1, EIF4B, EIF4E, EIF4E1B, EIF4EBP1, EIF4EBP2, EIF4ENIF1,
EIF4G1, EIF4G3, EIF4H, EIF5, EIF5A, EIF5A2, EIF5B, EIPR1, ELAC1, ELAC2, ELANE, ELAPOR1, ELAPOR2, ELAVL1, ELAVL4, ELF1, ELF2, ELK1, ELK3, ELK4, ELL, ELL3, ELMO3, ELMOD1, ELMOD3,
ELN, ELOB, ELOC, ELOVL5, ELOVL6, ELOVL7, ELP1, ELP2, ELP4, ELP5, EMBP1, EMC1-AS1, EMC10, EMC2, EMC3, EMC4, EMC6, EMC9, EME1, EME2, EML1, EML2, EML4, EML6, EMP1,
EMP3, EMX1, EMX2, EMX2OS, ENAH, ENC1, ENDOD1, ENDOV, ENGASE, ENKD1, ENKUR, ENO1, ENO1-AS1, ENO3, ENOPH1, ENOSF1, ENPP3, ENPP4, ENSG00000064489, ENSG00000100101, ENSG00000105793, ENSG00000111671, ENSG00000111850, ENSG00000115239, ENSG00000116957,
ENSG00000119812, ENSG00000120709, ENSG00000124593, ENSG00000130703, ENSG00000139323, ENSG00000140650, ENSG00000141979, ENSG00000142539, ENSG00000144785, ENSG00000151327, ENSG00000154874, ENSG00000156273, ENSG00000158169, ENSG00000158747, ENSG00000159239, ENSG00000163156, ENSG00000164053, ENSG00000166272, ENSG00000167774, ENSG00000167807, ENSG00000169084, ENSG00000169093, ENSG00000170919, ENSG00000171570, ENSG00000172014,
ENSG00000173366, ENSG00000176124, ENSG00000177337, ENSG00000178636, ENSG00000178882, ENSG00000180071, ENSG00000180385, ENSG00000181135, ENSG00000182057, ENSG00000184220, ENSG00000186184, ENSG00000186301, ENSG00000186448, ENSG00000188002, ENSG00000188185, ENSG00000188223, ENSG00000188280, ENSG00000188365, ENSG00000196096, ENSG00000196295, ENSG00000196605, ENSG00000197182, ENSG00000197536, ENSG00000197912, ENSG00000197943,
ENSG00000198948, ENSG00000203321, ENSG00000203441, ENSG00000203546, ENSG00000203761, ENSG00000203804, ENSG00000204060, ENSG00000204860, ENSG00000205534, ENSG00000206417, ENSG00000206828, ENSG00000213089, ENSG00000213160, ENSG00000213888, ENSG00000213904, ENSG00000214189, ENSG00000214439, ENSG00000214796, ENSG00000214826, ENSG00000214999, ENSG00000215006, ENSG00000215067, ENSG00000215158, ENSG00000215515, ENSG00000215790,
ENSG00000217801, ENSG00000220347, ENSG00000221031, ENSG00000221990, ENSG00000223398, ENSG00000223473, ENSG00000223475, ENSG00000223478, ENSG00000223508, ENSG00000223546, ENSG00000223559, ENSG00000223635, ENSG00000223653, ENSG00000223745, ENSG00000223768, ENSG00000224032, ENSG00000224086, ENSG00000224157, ENSG00000224505, ENSG00000224616, ENSG00000224647, ENSG00000224897, ENSG00000225046, ENSG00000225216, ENSG00000225264,
ENSG00000225422, ENSG00000225446, ENSG00000225506, ENSG00000225511, ENSG00000225727, ENSG00000225813, ENSG00000225880, ENSG00000225969, ENSG00000225979, ENSG00000225981, ENSG00000226200, ENSG00000226239, ENSG00000226243, ENSG00000226419, ENSG00000226435, ENSG00000226747, ENSG00000226856, ENSG00000226912, ENSG00000226944, ENSG00000226954, ENSG00000227110, ENSG00000227195, ENSG00000227397, ENSG00000227492, ENSG00000227540,
ENSG00000227671, ENSG00000227775, ENSG00000227790, ENSG00000227910, ENSG00000227946, ENSG00000228043, ENSG00000228175, ENSG00000228265, ENSG00000228274, ENSG00000228288, ENSG00000228323, ENSG00000228404, ENSG00000228782, ENSG00000228801, ENSG00000228839, ENSG00000229437, ENSG00000229498, ENSG00000229539, ENSG00000229582, ENSG00000229862, ENSG00000230091, ENSG00000230157, ENSG00000230185, ENSG00000230337, ENSG00000230630,
ENSG00000230641, ENSG00000230658, ENSG00000230866, ENSG00000230955, ENSG00000231154, ENSG00000231188, ENSG00000231294, ENSG00000231304, ENSG00000231566, ENSG00000231584, ENSG00000231770, ENSG00000231909, ENSG00000231920, ENSG00000232022, ENSG00000232065, ENSG00000232098, ENSG00000232104, ENSG00000232202, ENSG00000232504, ENSG00000232912, ENSG00000233058, ENSG00000233246, ENSG00000233396, ENSG00000233483, ENSG00000233509,
ENSG00000233547, ENSG00000233720, ENSG00000233797, ENSG00000233871, ENSG00000233937, ENSG00000234233, ENSG00000234509, ENSG00000234571, ENSG00000234699, ENSG00000235035, ENSG00000235072, ENSG00000235189, ENSG00000235501, ENSG00000235790, ENSG00000235910, ENSG00000235924, ENSG00000235944, ENSG00000236021, ENSG00000236153, ENSG00000236269, ENSG00000236352, ENSG00000236514, ENSG00000236527, ENSG00000236617, ENSG00000236751,
ENSG00000237004, ENSG00000237298, ENSG00000237301, ENSG00000237854, ENSG00000237879, ENSG00000237980, ENSG00000238123, ENSG00000238132, ENSG00000238166, ENSG00000239445, ENSG00000239523, ENSG00000239614, ENSG00000239881, ENSG00000239911, ENSG00000239944, ENSG00000240063, ENSG00000240875, ENSG00000241990, ENSG00000242759, ENSG00000243479, ENSG00000244036, ENSG00000244300, ENSG00000244513, ENSG00000244560, ENSG00000244573,
ENSG00000244619, ENSG00000244627, ENSG00000245059, ENSG00000245322, ENSG00000245694, ENSG00000245750, ENSG00000245958, ENSG00000246250, ENSG00000246263, ENSG00000246889, ENSG00000247570, ENSG00000247699, ENSG00000247844, ENSG00000248222, ENSG00000248235, ENSG00000248275, ENSG00000248996, ENSG00000249085, ENSG00000249141, ENSG00000249240, ENSG00000249572, ENSG00000249599, ENSG00000249740, ENSG00000249776, ENSG00000250222,
ENSG00000250264, ENSG00000250299, ENSG00000250349, ENSG00000250705, ENSG00000250767, ENSG00000250770, ENSG00000250938, ENSG00000251131, ENSG00000251151, ENSG00000251161, ENSG00000251298, ENSG00000251301, ENSG00000251445, ENSG00000252139, ENSG00000253320, ENSG00000253395, ENSG00000253445, ENSG00000253603, ENSG00000253618, ENSG00000253633, ENSG00000253669, ENSG00000253695, ENSG00000253720, ENSG00000253917, ENSG00000254333,
ENSG00000254363, ENSG00000254483, ENSG00000254678, ENSG00000254699, ENSG00000254732, ENSG00000254854, ENSG00000254929, ENSG00000255045, ENSG00000255054, ENSG00000255104, ENSG00000255121, ENSG00000255136, ENSG00000255182, ENSG00000255198, ENSG00000255234, ENSG00000255236, ENSG00000255254, ENSG00000255508, ENSG00000255513, ENSG00000255568, ENSG00000255663, ENSG00000255790, ENSG00000255872, ENSG00000255966, ENSG00000256028,
ENSG00000256030, ENSG00000256073, ENSG00000256083, ENSG00000256100, ENSG00000256164, ENSG00000256206, ENSG00000256248, ENSG00000256377, ENSG00000256514, ENSG00000256594, ENSG00000256632, ENSG00000256646, ENSG00000256825, ENSG00000256861, ENSG00000256950, ENSG00000256966, ENSG00000257129, ENSG00000257155, ENSG00000257252, ENSG00000257303, ENSG00000257433, ENSG00000257489, ENSG00000257622, ENSG00000257808, ENSG00000257830,
ENSG00000257921, ENSG00000257953, ENSG00000258017, ENSG00000258101, ENSG00000258186, ENSG00000258230, ENSG00000258256, ENSG00000258311, ENSG00000258325, ENSG00000258446, ENSG00000258457, ENSG00000258465, ENSG00000258503, ENSG00000258569, ENSG00000258658, ENSG00000258665, ENSG00000258677, ENSG00000258704, ENSG00000258728, ENSG00000258741, ENSG00000258881, ENSG00000258982, ENSG00000258999, ENSG00000259053, ENSG00000259054,
ENSG00000259066, ENSG00000259098, ENSG00000259100, ENSG00000259115, ENSG00000259132, ENSG00000259164, ENSG00000259347, ENSG00000259354, ENSG00000259363, ENSG00000259424, ENSG00000259467, ENSG00000259522, ENSG00000259609, ENSG00000259687, ENSG00000259784, ENSG00000259788, ENSG00000259827, ENSG00000259863, ENSG00000259867, ENSG00000259943, ENSG00000260000, ENSG00000260018, ENSG00000260093, ENSG00000260101, ENSG00000260170
